NITROFURANTOIN, MACROCRYSTALS
Homo sapiens, Harmonizome dataset DGIdb Drug Targets 2026

Link: https://dgidb.org/results?searchType=drug&searchTerms=NITROFURANTOIN, MACROCRYSTALS
Set type: drug
Association: protein-drug associations by data aggregation and curation
Measurement: association by data aggregation

Genes (13):
MPC2 MPC1L G6PD XDH ABCG2 RORC USP1 CYP2C9 CYP2C19 CYP1A2 CYP2D6 CYP3A4 NFE2L2
